Organism: Mus musculus
Source: Enrichr library MGI Mammalian Phenotype Level 4 2024
Set type: genes associated with a phenotype
Resource: http://www.informatics.jax.org/

Genes (9):
Alg10 Chd7 Cib2 Espn Myo7a Pou1f1 Slc26a5 Ush1g Whrn

Gene set: Absent Cochlear Microphonics MP:0004413
